Classical swine fever virus - Alfort/187: curated Gene Ontology annotations
Source: UniProt-GOA
Evidence codes: IPI physical interaction

protein binding (molecular function, GO:0005515)
- Q68871 (Genome polyprotein): enables, IPI with UniProtKB:F1RGL0 (occurs in perinuclear region of cytoplasm; occurs in endoplasmic reticulum) PMID:20631090; enables, IPI with UniProtKB:O00165 PMID:20631090; enables, IPI with UniProtKB:A0ZVR0 PMID:21680532
